Organism: Rattus norvegicus
Source: Gene Ontology annotations
Aspect: biological process
Evidence codes: IBA biological aspect of ancestor; IDA direct assay; IEA electronic annotation; IEP expression pattern; IMP mutant phenotype; ISO sequence orthology; NAS non-traceable author statement

Genes annotated directly (19):
- Chl1 (cell adhesion molecule L1-like): involved in, IEP PMID:14707551; NAS PMID:14707551
- Jak2 (Janus kinase 2): involved in, IMP PMID:15716400
- Nefh (neurofilament heavy chain): involved in, IDA PMID:10646539
- Rxra (retinoid X receptor alpha): involved in, IEP PMID:16782282
- Mapk8ip3 (mitogen-activated protein kinase 8 interacting protein 3): involved in, IMP PMID:25944905
- Muc3a (mucin 3A, cell surface associated): involved in, IBA
- Erbb2 (erb-b2 receptor tyrosine kinase 2): involved in, IMP PMID:23437108
- Nrep: involved in, IEP PMID:15485502; IBA
- Nefm (neurofilament medium chain): involved in, IEP PMID:15206821
- Isl1 (ISL LIM homeobox 1): involved in, IEP PMID:10363827
- Cspg5 (chondroitin sulfate proteoglycan 5): involved in, IEP PMID:11069908; IBA
- Jam3 (junctional adhesion molecule 3): involved in, IEP PMID:22950044
- Vcan (versican): involved in, IEP PMID:12526031
- Cntf (ciliary neurotrophic factor): involved in, IDA (happens during cellular response to cAMP; happens during cellular response to mannose; occurs in retinal ganglion cell) PMID:16699509
- Ctnna1 (catenin alpha 1): involved in, IEP PMID:12387456
- Dag1 (dystroglycan 1): involved in, IEP PMID:16228655
- Dhfr (dihydrofolate reductase): involved in, IMP (part of response to axon injury) PMID:20424322
- Folr1 (folate receptor alpha): involved in, IEA; ISO
- Enpp1 (ectonucleotide pyrophosphatase/phosphodiesterase 1): involved in, ISO

Genes annotated directly: acts upstream of or within, ISO (4):
- Bex1 (brain expressed X-linked 1)
- Bcl2 (BCL2, apoptosis regulator)
- Mag (myelin-associated glycoprotein)
- Jun (Jun proto-oncogene, AP-1 transcription factor subunit)

Shown not to apply (2):
Apoa1, Apoe

Further genes annotated to more specific terms (13):
- Apoa1 (apolipoprotein A1)
- Tspo (translocator protein)
- Lamb2 (laminin subunit beta 2)
- Map1b (microtubule-associated protein 1B)
- Calu (calumenin)
- Apoe (apolipoprotein E)
- Chst3 (carbohydrate sulfotransferase 3)
- Apod (apolipoprotein D)
- Mmp2 (matrix metallopeptidase 2)
- Nefl (neurofilament light chain)
- Tnc (tenascin C)
- Apoa4 (apolipoprotein A4)
- Ncam1 (neural cell adhesion molecule 1)

GO term: axon regeneration
The regrowth of axons following their loss or damage.
Identifier: GO:0031103
Parent terms: is a neuron projection regeneration; is a response to axon injury; is a axon development
Child terms with annotated genes: peripheral nervous system axon regeneration (12); sprouting of injured axon (1)
